Organism: Canis lupus familiaris
Source: Gene Ontology annotations
Aspect: biological process
Evidence codes: IEA electronic annotation

Genes annotated directly (1):
- EDNRB (endothelin receptor type B): involved in, IEA

GO term: renin secretion into blood stream
The regulated release of renin into the blood stream by juxtoglomerular cells.
Identifier: GO:0002001
Synonyms: renin release into blood stream
Parent terms: is a protein secretion; is a signal release; part of renal response to blood flow involved in circulatory renin-angiotensin regulation of systemic arterial blood pressure
